dyskeratosis
Homo sapiens, Harmonizome dataset GeneRIF Biological Term Annotations

premature keratinization in individual epithelial cells that have not reached the keratinizing surface layer; dyskeratotic cells generally become rounded and they may break away from adjacent cells and fall off (Mammalian Phenotype Ontology, MP_0009563)

Set type: biological term
Association: gene-biological term associations from literature-supported statements describing functions of genes
Measurement: association by literature curation

Genes (10):
CTC1, DKC1, NHP2, NLRP1, NOP10, SBDS, TERC, TERT, TINF2, USB1
